Compound: dihydroergocristine
Species: Homo sapiens
Database: Probes & Drugs

Targets (56):
- ABCB1 (ATP binding cassette subfamily B member 1): cellular pActivity 4.8
- ADRA1A (adrenoceptor alpha 1A): biochemical pActivity 8.98
- ADRA1B (adrenoceptor alpha 1B): biochemical pActivity 8.77
- ADRA1D (adrenoceptor alpha 1D): cellular pActivity 8.28
- ADRA2A (adrenoceptor alpha 2A): cellular pActivity 8.91
- ADRA2B (adrenoceptor alpha 2B): cellular pActivity 8.27
- ADRA2C (adrenoceptor alpha 2C): modulator; cellular pActivity 8.48
- ADRB1 (adrenoceptor beta 1): agonist, antagonist
- ADRB2 (adrenoceptor beta 2): biochemical pActivity 8.62
- ADRB3 (adrenoceptor beta 3): cellular pActivity 5.54
- APH1A (aph-1A gamma-secretase subunit): biochemical pActivity 4.6
- APH1B (aph-1B gamma-secretase subunit): biochemical pActivity 4.6
- BLM (BLM RecQ like helicase): biochemical pActivity 4.35
- CYP2C19 (cytochrome P450 family 2 subfamily C member 19): cellular pActivity 5.52
- CYP2C9 (cytochrome P450 family 2 subfamily C member 9): cellular pActivity 5.52
- CYP3A4 (cytochrome P450 family 3 subfamily A member 4): cellular pActivity 5.52
- DRD1 (dopamine receptor D1): cellular pActivity 6.08
- DRD2 (dopamine receptor D2): cellular pActivity 9.07
- DRD3 (dopamine receptor D3): cellular pActivity 8.88
- DRD4 (dopamine receptor D4): agonist, antagonist
- DRD5 (dopamine receptor D5): agonist, antagonist
- FBXO3 (F-box protein 3): biochemical pActivity 4.85
- FFP: biochemical pActivity 4.1
- GMNN (geminin DNA replication inhibitor): biochemical pActivity 4.7
- HTR1A (5-hydroxytryptamine receptor 1A): cellular pActivity 9.26
- HTR1B (5-hydroxytryptamine receptor 1B): biochemical pActivity 7.79
- HTR1D (5-hydroxytryptamine receptor 1D): antagonist
- HTR1E (5-hydroxytryptamine receptor 1E): antagonist
- HTR1F (5-hydroxytryptamine receptor 1F): antagonist
- HTR2A (5-hydroxytryptamine receptor 2A): cellular pActivity 8.09
- HTR2B (5-hydroxytryptamine receptor 2B): cellular pActivity 8.28
- HTR2C (5-hydroxytryptamine receptor 2C): cellular pActivity 6.76
- HTR3A (5-hydroxytryptamine receptor 3A): antagonist
- HTR3B (5-hydroxytryptamine receptor 3B): antagonist
- HTR3C (5-hydroxytryptamine receptor 3C): antagonist
- HTR3D (5-hydroxytryptamine receptor 3D): antagonist
- HTR3E (5-hydroxytryptamine receptor 3E): antagonist
- HTR4 (5-hydroxytryptamine receptor 4): biochemical pActivity 5.7
- HTR6 (5-hydroxytryptamine receptor 6): cellular pActivity 7.55
- HTR7 (5-hydroxytryptamine receptor 7): antagonist
- HTT (huntingtin): biochemical pActivity 4.45
- KDM4E (lysine demethylase 4E): biochemical pActivity 4.4
- KMT2A (lysine methyltransferase 2A): biochemical pActivity 4.53
- LMNA (lamin A/C): biochemical pActivity 5.05
- MAPT (microtubule associated protein tau): biochemical pActivity 4.7
- MEN1 (menin 1): biochemical pActivity 4.53
- NCSTN (nicastrin): biochemical pActivity 4.6
- NPSR1 (neuropeptide S receptor 1): biochemical pActivity 5.5
- OPRM1 (opioid receptor mu 1): cellular pActivity 6.26
- PMP22 (peripheral myelin protein 22): biochemical pActivity 4.27
- PSEN1 (presenilin 1): biochemical pActivity 4.6
- PSEN2 (presenilin 2): biochemical pActivity 4.6
- PSENEN (presenilin enhancer, gamma-secretase subunit): biochemical pActivity 4.6
- PTPN11 (protein tyrosine phosphatase non-receptor type 11): biochemical pActivity 5.25
- RORC (RAR related orphan receptor C): biochemical pActivity 5.0
- THRB (thyroid hormone receptor beta): biochemical pActivity 4.55
